# Chanarin-Dorfman syndrome

Organism: Mus musculus
Source: Alliance of Genome Resources disease annotations
Evidence codes: IEA electronic annotation; TAS traceable author statement

A lipid storage disease that is characterized by accumulation of triglycerides in the cytoplasm of leukocytes, muscle, liver, fibroblasts, and other tissues.

Associated genes (6):
- Abhd4 (abhydrolase domain containing 4): implicated via orthology, IEA based on ICT1 (Sce), abhd-5.2 (Cel), lid-1 (Cel)
- Abhd5 (abhydrolase domain containing 5): implicated, TAS (Abhd5<tm1.1Rze>) PMID:20023287 | implicated via orthology, IEA based on ABHD5 (Hsa), ICT1 (Sce), abhd-5.2 (Cel), lid-1 (Cel)
- Pnpla1 (patatin-like phospholipase domain containing 1): implicated via orthology, IEA based on atgl-1 (Cel)
- Pnpla2 (patatin-like phospholipase domain containing 2): implicated via orthology, IEA based on atgl-1 (Cel)
- Pnpla3 (patatin-like phospholipase domain containing 3): implicated via orthology, IEA based on atgl-1 (Cel)
- Pnpla5 (patatin-like phospholipase domain containing 5): implicated via orthology, IEA based on atgl-1 (Cel)

Identifier: DOID:0050729
Synonyms: ABHD5-RELATED CONDITION; CDS; Chanarin-Dorfman disease; DCS; ichthyosiform erythroderma with leukocyte vacuolation; ichthyotic neutral lipid storage disease
Parent terms: is a autosomal recessive congenital ichthyosis; is a muscular disease; is a lipid storage disease
